# FG Syndrome 2

Organism: Homo sapiens
Source: Rat Genome Database disease ontology annotations
Evidence codes: IAGP association of genotype and phenotype

The phenotypic spectrum and severity of this disease is wide, but the cardinal features include congenital hypotonia, delayed speech development, relative macrocephaly, dysmorphic facies, and anal anomalies or severe constipation.

Genes annotated directly (1):
- FLNA (filamin A): IAGP from ClinVar; IAGP from OMIM; IAGP from ClinVar PMID:10982489; 5 more

Identifier: DOID:9002387
Synonyms: FGS2
Parent terms: is a FG syndrome
